# Cancer stem cell, Brain, Brain Cancer

Organism: Homo sapiens
Source: CellMarker 2.0
Tissue: Brain
Condition: Brain Cancer

Marker genes (1):
- PROM1 (prominin 1): reported as CD133; experiment (PMID 14522905, 15378086, 19369008, 20569000)

Papers: Identification of a cancer stem cell in human brain tumors. Cancer research 2003 (PMID 14522905) | Cancer stem cells in nervous system tumors. Oncogene 2004 (PMID 15378086) | How powerful is CD133 as a cancer stem cell marker in brain tumors?. Cancer treatment reviews 2009 (PMID 19369008) | Two novel monoclonal antibodies against human CD133-2: distinct epitopes and agonist activity to enhance growth of CD133 expression cells in vitro. Hybridoma (2005) 2010 (PMID 20569000)
